# vesicle fusion

Organism: Danio rerio
Source: Gene Ontology annotations
Aspect: biological process
Evidence codes: IBA biological aspect of ancestor; IEA electronic annotation

Fusion of the membrane of a transport vesicle with its target membrane.

Genes annotated directly (1):
- vamp7 (vesicle associated membrane protein 7): involved in, IEA

Genes annotated directly: involved in, IBA (9):
- gosr1 (golgi SNAP receptor complex member 1)
- si:ch73-234b20.5 (si:ch73-234b20.5)
- stx17 (syntaxin 17)
- stx1a (syntaxin 1A (brain))
- stx5al (syntaxin 5A, like)
- syt11a (synaptotagmin XIa)
- syt11b (synaptotagmin XIb)
- syt7a (synaptotagmin VIIa)
- vamp5 (vesicle-associated membrane protein 5)

Further genes annotated to more specific terms (19):
- arl8ba (ARF like GTPase 8Ba)
- bet1 (Bet1 golgi vesicular membrane trafficking protein)
- pikfyve (phosphoinositide kinase, FYVE finger containing)
- rab34b (RAB34, member RAS oncogene family b)
- sec22ba (SEC22 homolog B, vesicle trafficking protein a)
- sec22bb (SEC22 homolog B, vesicle trafficking protein b)
- snap23.1 (synaptosome associated protein 23.1)
- snap23.2 (synaptosome associated protein 23.2)
- snap25a (synaptosome associated protein 25a)
- snap25b (synaptosome associated protein 25b)
- snap29 (synaptosome associated protein 29)
- snap47 (synaptosome associated protein 47)
- tgfbrap1 (transforming growth factor, beta receptor associated protein 1)
- tmem175 (transmembrane protein 175)
- vps41 (VPS41 subunit of HOPS complex)
- vti1a (vesicle transport through interaction with t-SNAREs 1A)
- yipf4 (Yip1 domain family, member 4)
- yipf5 (Yip1 domain family, member 5)
- ykt6 (YKT6 v-SNARE homolog (S. cerevisiae))

Identifier: GO:0006906
Parent terms: is a vesicle organization; is a organelle membrane fusion; part of vesicle-mediated transport
Child terms with annotated genes: endosomal vesicle fusion (2); SNARE complex assembly (2); vesicle fusion with Golgi apparatus (7); autophagosome-lysosome fusion (2); phagosome-lysosome fusion (3); vesicle fusion to plasma membrane (6); secretory granule-lysosome fusion (1)
